1,3-bis(2 chloroethyl)-1-nitrosourea (BCNU)
Homo sapiens, miEAA, SM2miR mature

microRNAs (1):
hsa-miR-200c-3p
